Organism: Sus scrofa
Source: miEAA, miRBase Family precursor

microRNAs (1):
- ssc-mir-551a

microRNA set: mir-551
